# negative regulation of T cell mediated immune response to tumor cell

Organism: Canis lupus familiaris
Source: Gene Ontology annotations
Aspect: biological process
Evidence codes: IEA electronic annotation

Any process that stops, prevents, or reduces the frequency, rate, or extent of a T cell mediated immune response to tumor cell.

Genes annotated directly: involved in, IEA (4):
AHR IL4I1 LAG3 USP5

Identifier: GO:0002841
Synonyms: down regulation of T cell mediated immune response to tumor cell; down-regulation of T cell mediated immune response to tumor cell; downregulation of T cell mediated immune response to tumor cell; negative regulation of T cell mediated immune response to tumour cell; negative regulation of T lymphocyte mediated immune response to tumor cell; negative regulation of T-cell mediated immune response to tumor cell
Parent terms: is a negative regulation of T cell mediated immunity; is a negative regulation of immune response to tumor cell; is a regulation of T cell mediated immune response to tumor cell
Regulates: negatively regulates T cell mediated immune response to tumor cell
